long-chain fatty acid import into cell (GO:0044539)
Rattus norvegicus, miEAA, GO Annotations indirect mature

microRNAs (1):
rno-miR-34a-5p
